ECHDC3 (Homo sapiens): relations recorded in curated interaction databases

ECHDC3 interacts with AK4 (BioGRID) [PMID 33961781]; ANXA8 (BioGRID) [PMID 35831314]; FDXR (BioGRID) [PMID 35831314]; GPR45 (BioGRID) [PMID 33961781]; KIF14 (BioGRID) [PMID 31586073]; LDHAL6B (BioGRID) [PMID 33961781]; MOB2 (BioGRID) [PMID 35831314]; NIPSNAP3A (BioGRID) [PMID 33961781]; RASL10B (BioGRID) [PMID 33961781]; UNG (BioGRID) [PMID 35831314]; UQCRFS1 (BioGRID) [PMID 33961781].